Organism: Arabidopsis thaliana
Source: AGRIS AtRegNet (part 1 of 3)

DAP-seq targets, PMID 27203113 (6110):
3BETAHSD/D2, 4CL1, 4CL5, 5PTase12, 5PTASE13, AAE13, AAO2, AAP1, AAP4, AAP5, AAP7, AAP8, AARE, AATP1, ABA4, ABCA5, ABCB1, ABCB15, ABCB18, ABCB19, ABCB20, ABCB4, ABCB9, ABCC1, ABCC13,
ABCC2, ABCC5, ABCC6, ABCF1, ABCG12, ABCG15, ABCG21, ABCG22, ABCG25, ABCG29, ABCG30, ABCG32, ABCG34, ABCG37, ABCG38, ABCG4, ABCI12, ABCI14, ABI1, ABI2, ABI4, ABIL4, ABO3, ABS2, ACA7,
ACA8, ACA9, ACAT2, ACD11, ACHT2, ACI1, ACL5, ACO1, ACO2, ACO3, ACR11, ACR12, ACR4, ACR5, ACR7, ACS, ACS5, ACS6, ACS8, ACT12, ACT4, ACT8, ACX6, ADC2, ADF5,
ADF7, ADG1, ADH1, ADK1, ADPG1, ADR1-L3, ADS1, ADT1, ADT5, AFB2, AFB3, AFB4, AFH1, AFH14, AFO, AFP2, AG, AGAL1, AGG3, AGL101, AGL12, AGL13, AGL17, AGL19, AGL20,
AGL21, AGL23, AGL24, AGL42, AGL46, AGL48, AGL49, AGL53, AGL56, AGL6, AGL72, AGL78, AGL79, AGL80, AGL90, AGL91, AGL92, AGL95, AGL96, AGO1, AGO3, AGP1, AGP10, AGP13, AGP16,
AGP18, AGP2, AGP20, AGP24, AGP31, AGP4, AGP40, AGP41, AGP5, AGP7, AGP9, AGY1, AHL22, AHP4, AIF1, AIG2, AIG2L, AIL6, AILP1, AIM1, AIR3, AK-HSDH II, AKR2B, AKR4C10, AL1,
AL6, ALA1, ALA2, ALB3, ALD1, ALDH10A9, ALDH11A3, ALDH22A1, ALDH3H1, ALE1, ALG10, ALMT1, ALMT12, alpha-ADR, ALPHA-SNAP1, ALY3, AMP1, AMR1, AMT1;2, AMT1;3, AMY1, AMY2, ANAC026, ANAC087, ANK,
ANL2, ANNAT4, ANT, ANT1, AOP1, AOP2, AOX1A, AOX1D, AP19, APC10, APC4, APE2, APG1, APG7, APK2A, APL, APM1, APR1, APRR6, APT3, APY2, ARA6, ARAC1, ARASP, ARC5,
ARD3, AREB3, ARF1, ARF11, ARF16, ARF19, ARF6, ARFB1A, ARFB1C, ARG1, ARI14, ARI4, ARI8, ARIA, ARLA1A, ARP1, ARPC1A, ARPC1B, arpc2b, ARR11, ARV1, ASD2, ASE1, ASF1B, ASG1,
ASG5, ASL1, ASL15, ASL5, ASML2, ASN2, ASP2, ASP4, AT-HSFB2B, At17.1, AT1G01115, AT1G01170, AT1G01240, AT1G01260, AT1G01471, AT1G01490, AT1G01540, AT1G01830, AT1G01870, AT1G01890, AT1G02070, AT1G02080, AT1G02210, AT1G02320, AT1G02630,
AT1G02650, AT1G02681, AT1G02770, AT1G02810, AT1G02890, AT1G03030, AT1G03390, AT1G03520, AT1G03610, AT1G03743, AT1G03890, AT1G03982, AT1G03990, AT1G04040, AT1G04090, AT1G04171, AT1G04300, AT1G04360, AT1G04380, AT1G04445, AT1G04490, AT1G04720, AT1G04800, AT1G05061, AT1G05070,
AT1G05140, AT1G05170, AT1G05291, AT1G05310, AT1G05370, AT1G05380, AT1G05520, AT1G05650, AT1G05660, AT1G05710, AT1G05730, AT1G05790, AT1G05870, AT1G05920, AT1G05990, AT1G06090, AT1G06330, AT1G06340, AT1G06480, AT1G06500, AT1G06580, AT1G06830, AT1G06840, AT1G06990, AT1G07135,
AT1G07175, AT1G07200, AT1G07210, AT1G07440, AT1G07485, AT1G07520, AT1G07550, AT1G07580, AT1G07650, AT1G07680, AT1G07728, AT1G07740, AT1G07985, AT1G07990, AT1G08032, AT1G08035, AT1G08165, AT1G08230, AT1G08280, AT1G08315, AT1G08340, AT1G08580, AT1G08590, AT1G08592, AT1G08610,
AT1G08870, AT1G08890, AT1G08910, AT1G09050, AT1G09280, AT1G09390, AT1G09500, AT1G09650, AT1G09800, AT1G09812, AT1G09935, AT1G10050, AT1G10190, AT1G10220, AT1G10260, AT1G10380, AT1G10490, AT1G10580, AT1G10586, AT1G10640, AT1G10657, AT1G10690, AT1G10750, AT1G10810, AT1G10820,
AT1G11125, AT1G11185, AT1G11210, AT1G11320, AT1G11330, AT1G11340, AT1G11360, AT1G11370, AT1G11380, AT1G11410, AT1G11572, AT1G11590, AT1G11608, AT1G11660, AT1G11670, AT1G11690, AT1G11710, AT1G11920, AT1G12020, AT1G12080, AT1G12120, AT1G12190, AT1G12244, AT1G12250, AT1G12500,
AT1G12530, AT1G12570, AT1G12665, AT1G12667, AT1G12669, AT1G12890, AT1G12938, AT1G12990, AT1G13230, AT1G13240, AT1G13310, AT1G13380, AT1G13448, AT1G13610, AT1G13635, AT1G13850, AT1G14020, AT1G14220, AT1G14240, AT1G14260, AT1G14450, AT1G14470, AT1G14480, AT1G14490, AT1G14549,
AT1G14590, AT1G14600, AT1G14630, AT1G14780, AT1G14960, AT1G15010, AT1G15030, AT1G15120, AT1G15130, AT1G15250, AT1G15350, AT1G15415, AT1G15560, AT1G15610, AT1G15620, AT1G15630, AT1G15640, AT1G15650, AT1G15670, AT1G15930, AT1G16020, AT1G16040, AT1G16170, AT1G16360, AT1G16489,
AT1G16550, AT1G16570, AT1G16670, AT1G16858, AT1G16860, AT1G16950, AT1G17010, AT1G17150, AT1G17360, AT1G17400, AT1G17410, AT1G17495, AT1G17520, AT1G17744, AT1G17930, AT1G18060, AT1G18120, AT1G18265, AT1G18390, AT1G18460, AT1G18830, AT1G18850, AT1G18900, AT1G19025, AT1G19030,
AT1G19110, AT1G19190, AT1G19230, AT1G19340, AT1G19400, AT1G19450, AT1G19620, AT1G19750, AT1G19835, AT1G19840, AT1G19900, AT1G19930, AT1G19960, AT1G19968, AT1G20135, AT1G20310, AT1G20410, AT1G20600, AT1G20640, AT1G20691, AT1G20735, AT1G20823, AT1G20890, AT1G21000, AT1G21010,
AT1G21020, AT1G21065, AT1G21220, AT1G21320, AT1G21330, AT1G21525, AT1G21610, AT1G21660, AT1G21738, AT1G21810, AT1G21920, AT1G21930, AT1G21940, AT1G21990, AT1G22160, AT1G22170, AT1G22230, AT1G22320, AT1G22330, AT1G22350, AT1G22540, AT1G22600, AT1G22680, AT1G22700, AT1G22767,
AT1G23000, AT1G23030, AT1G23050, AT1G23052, AT1G23110, AT1G23170, AT1G23220, AT1G23300, AT1G23330, AT1G23390, AT1G23530, AT1G23660, AT1G23720, AT1G23724, AT1G23910, AT1G23935, AT1G23960, AT1G23970, AT1G23990, AT1G24062, AT1G24148, AT1G24160, AT1G24405, AT1G24430, AT1G24480,
AT1G24485, AT1G24530, AT1G24735, AT1G25230, AT1G25430, AT1G25886, AT1G26208, AT1G26240, AT1G26270, AT1G26300, AT1G26510, AT1G26550, AT1G26620, AT1G26680, AT1G26773, AT1G26795, AT1G26796, AT1G26800, AT1G26880, AT1G26911, AT1G26916, AT1G26921, AT1G26930, AT1G26940, AT1G27030,
AT1G27040, AT1G27050, AT1G27213, AT1G27400, AT1G27470, AT1G27530, AT1G27540, AT1G27595, AT1G27660, AT1G27670, AT1G27695, AT1G27850, AT1G27890, AT1G28002, AT1G28070, AT1G28080, AT1G28090, AT1G28100, AT1G28120, AT1G28135, AT1G28323, AT1G28390, AT1G28570, AT1G28580, AT1G28630,
AT1G28740, AT1G29010, AT1G29020, AT1G29025, AT1G29060, AT1G29090, AT1G29160, AT1G29195, AT1G29220, AT1G29240, AT1G29270, AT1G29290, AT1G29470, AT1G29550, AT1G29620, AT1G29650, AT1G29660, AT1G29670, AT1G29680, AT1G29715, AT1G29830, AT1G29870, AT1G30016, AT1G30030, AT1G30080,
AT1G30240, AT1G30280, AT1G30282, AT1G30320, AT1G30340, AT1G30350, AT1G30440, AT1G30470, AT1G30475, AT1G30580, AT1G30660, AT1G30710, AT1G30740, AT1G30845, AT1G30940, AT1G31030, AT1G31040, AT1G31050, AT1G31110, AT1G31130, AT1G31163, AT1G31166, AT1G31319, AT1G31355, AT1G31390,
AT1G31530, AT1G31540, AT1G31550, AT1G31660, AT1G31690, AT1G31710, AT1G31720, AT1G31750, AT1G31760, AT1G31875, AT1G31940, AT1G31983, AT1G31990, AT1G32030, AT1G32040, AT1G32045, AT1G32090, AT1G32160, AT1G32172, AT1G32190, AT1G32225, AT1G32280, AT1G32290, AT1G32520, AT1G32580,
AT1G32670, AT1G32680, AT1G32690, AT1G32700, AT1G32780, AT1G32820, AT1G32970, AT1G33110, AT1G33135, AT1G33250, AT1G33360, AT1G33430, AT1G33440, AT1G33530, AT1G33600, AT1G33607, AT1G34010, AT1G34041, AT1G34050, AT1G34100, AT1G34220, AT1G34300, AT1G34330, AT1G34400, AT1G34500,
AT1G34660, AT1G34750, AT1G35110, AT1G35181, AT1G35186, AT1G35190, AT1G35210, AT1G35220, AT1G35300, AT1G35320, AT1G35330, AT1G35333, AT1G35340, AT1G35370, AT1G35420, AT1G35480, AT1G35535, AT1G35537, AT1G35560, AT1G35612, AT1G35617, AT1G35640, AT1G35710, AT1G35740, AT1G35745,
AT1G35770, AT1G35780, AT1G35830, AT1G35900, AT1G36010, AT1G36020, AT1G36070, AT1G36078, AT1G36095, AT1G36100, AT1G36105, AT1G36130, AT1G36210, AT1G36240, AT1G36305, AT1G36310, AT1G36420, AT1G36445, AT1G36450, AT1G36580, AT1G36622, AT1G36675, AT1G36880, AT1G36920, AT1G36925,
AT1G36990, AT1G37020, AT1G37040, AT1G37045, AT1G37120, AT1G37999, AT1G38149, AT1G41770, AT1G41840, AT1G41855, AT1G41860, AT1G41870, AT1G42396, AT1G42460, AT1G42590, AT1G42600, AT1G42602, AT1G42700, AT1G42705, AT1G42980, AT1G43005, AT1G43020, AT1G43150, AT1G43300, AT1G43330,
AT1G43600, AT1G43660, AT1G43665, AT1G43720, AT1G43760, AT1G43835, AT1G43997, AT1G44010, AT1G44045, AT1G44050, AT1G44094, AT1G44224, AT1G44382, AT1G44608, AT1G44760, AT1G44820, AT1G44835, AT1G44890, AT1G45010, AT1G45015, AT1G45150, AT1G45163, AT1G45230, AT1G45243, AT1G45760,
AT1G45904, AT1G46192, AT1G47300, AT1G47330, AT1G47390, AT1G47400, AT1G47405, AT1G47470, AT1G47480, AT1G47606, AT1G47670, AT1G47765, AT1G47860, AT1G47880, AT1G47940, AT1G47980, AT1G48070, AT1G48090, AT1G48280, AT1G48390, AT1G48490, AT1G48510, AT1G48610, AT1G48670, AT1G48745,
AT1G48750, AT1G48780, AT1G48820, AT1G48870, AT1G48960, AT1G49030, AT1G49032, AT1G49060, AT1G49230, AT1G49250, AT1G49460, AT1G49475, AT1G49500, AT1G49730, AT1G49740, AT1G49800, AT1G49840, AT1G49850, AT1G50050, AT1G50100, AT1G50110, AT1G50120, AT1G50280, AT1G50400, AT1G50450,
AT1G50470, AT1G50603, AT1G50630, AT1G50670, AT1G50730, AT1G50750, AT1G50930, AT1G50950, AT1G50980, AT1G51000, AT1G51035, AT1G51090, AT1G51175, AT1G51402, AT1G51480, AT1G51570, AT1G51805, AT1G51810, AT1G51850, AT1G51870, AT1G51970, AT1G51980, AT1G52000, AT1G52100, AT1G52120,
AT1G52140, AT1G52190, AT1G52325, AT1G52342, AT1G52460, AT1G52470, AT1G52610, AT1G52620, AT1G52680, AT1G52695, AT1G52750, AT1G52810, AT1G52820, AT1G52855, AT1G52870, AT1G52900, AT1G52905, AT1G52950, AT1G53040, AT1G53050, AT1G53070, AT1G53190, AT1G53200, AT1G53350, AT1G53366,
AT1G53400, AT1G53541, AT1G53600, AT1G53625, AT1G53780, AT1G53930, AT1G54020, AT1G54095, AT1G54200, AT1G54400, AT1G54420, AT1G54445, AT1G54620, AT1G54640, AT1G54650, AT1G54670, AT1G54720, AT1G54750, AT1G54890, AT1G54905, AT1G54930, AT1G54955, AT1G55210, AT1G55270, AT1G55365,
AT1G55430, AT1G55450, AT1G55700, AT1G55750, AT1G55760, AT1G55830, AT1G55880, AT1G56020, AT1G56130, AT1G56210, AT1G56220, AT1G56242, AT1G56400, AT1G56470, AT1G56490, AT1G56500, AT1G56620, AT1G56630, AT1G56680, AT1G56700, AT1G57590, AT1G57670, AT1G57770, AT1G57790, AT1G58040,
AT1G58050, AT1G58150, AT1G58248, AT1G58265, AT1G58280, AT1G58390, AT1G58410, AT1G58460, AT1G59722, AT1G59740, AT1G59885, AT1G59950, AT1G60060, AT1G60095, AT1G60150, AT1G60200, AT1G60310, AT1G60480, AT1G60590, AT1G60760, AT1G60783, AT1G60900, AT1G60995, AT1G61050, AT1G61180,
AT1G61350, AT1G61400, AT1G61420, AT1G61590, AT1G61650, AT1G61667, AT1G61710, AT1G61740, AT1G61750, AT1G61795, AT1G61880, AT1G61890, AT1G61900, AT1G62050, AT1G62150, AT1G62240, AT1G62250, AT1G62290, AT1G62370, AT1G62420, AT1G62510, AT1G62520, AT1G62650, AT1G62695, AT1G62820,
AT1G62835, AT1G62863, AT1G62975, AT1G62981, AT1G63100, AT1G63105, AT1G63430, AT1G63550, AT1G63600, AT1G63720, AT1G63740, AT1G63750, AT1G63820, AT1G63850, AT1G64180, AT1G64235, AT1G64360, AT1G64380, AT1G64385, AT1G64530, AT1G64583, AT1G64590, AT1G64625, AT1G64710, AT1G64800,
AT1G64870, AT1G64910, AT1G65050, AT1G65080, AT1G65280, AT1G65483, AT1G65845, AT1G65870, AT1G65875, AT1G65920, AT1G65940, AT1G66045, AT1G66173, AT1G66180, AT1G66210, AT1G66300, AT1G66345, AT1G66440, AT1G66475, AT1G66480, AT1G66610, AT1G66690, AT1G66760, AT1G66790, AT1G66880,
AT1G66890, AT1G66920, AT1G67025, AT1G67050, AT1G67060, AT1G67200, AT1G67238, AT1G67328, AT1G67340, AT1G67420, AT1G67590, AT1G67635, AT1G67720, AT1G67750, AT1G67760, AT1G67780, AT1G67790, AT1G67800, AT1G67820, AT1G67865, AT1G67875, AT1G67900, AT1G68040, AT1G68070, AT1G68160,
AT1G68180, AT1G68200, AT1G68230, AT1G68300, AT1G68330, AT1G68350, AT1G68360, AT1G68380, AT1G68390, AT1G68430, AT1G68440, AT1G68500, AT1G68552, AT1G68570, AT1G68600, AT1G68620, AT1G68630, AT1G68660, AT1G68810, AT1G68920, AT1G69080, AT1G69150, AT1G69160, AT1G69250, AT1G69430,
AT1G69450, AT1G69460, AT1G69485, AT1G69523, AT1G69680, AT1G69760, AT1G69790, AT1G69860, AT1G70000, AT1G70100, AT1G70160, AT1G70185, AT1G70200, AT1G70209, AT1G70250, AT1G70360, AT1G70380, AT1G70390, AT1G70400, AT1G70420, AT1G70518, AT1G70581, AT1G70720, AT1G70770, AT1G70820,
AT1G70970, AT1G70990, AT1G71250, AT1G71300, AT1G71360, AT1G71410, AT1G71710, AT1G71865, AT1G71870, AT1G71970, AT1G72090, AT1G72100, AT1G72180, AT1G72210, AT1G72220, AT1G72430, AT1G72480, AT1G72510, AT1G72720, AT1G73066, AT1G73210, AT1G73230, AT1G73325, AT1G73340, AT1G73380,
AT1G73480, AT1G73490, AT1G73530, AT1G73580, AT1G73660, AT1G73740, AT1G73860, AT1G73980, AT1G74448, AT1G74460, AT1G74830, AT1G74929, AT1G74940, AT1G74990, AT1G75000, AT1G75070, AT1G75340, AT1G75370, AT1G75388, AT1G75420, AT1G75510, AT1G75530, AT1G75590, AT1G75600, AT1G75620,
AT1G75710, AT1G75730, AT1G75880, AT1G75900, AT1G76010, AT1G76065, AT1G76110, AT1G76140, AT1G76200, AT1G76210, AT1G76230, AT1G76280, AT1G76510, AT1G76590, AT1G76610, AT1G76720, AT1G76728, AT1G76800, AT1G76840, AT1G76870, AT1G76920, AT1G77095, AT1G77100, AT1G77290, AT1G77330,
AT1G77340, AT1G77520, AT1G77580, AT1G77600, AT1G77655, AT1G77780, AT1G77855, AT1G78030, AT1G78040, AT1G78070, AT1G78095, AT1G78170, AT1G78210, AT1G78250, AT1G78400, AT1G78480, AT1G78560, At1g78690p, AT1G78810, AT1G78820, AT1G78840, AT1G78860, AT1G79120, AT1G79150, AT1G79170,
AT1G79260, AT1G79420, AT1G79540, AT1G80060, AT1G80120, AT1G80130, AT1G80170, AT1G80200, AT1G80220, AT1G80500, AT1G80831, AT1G80910, AT2G01008, AT2G01010, AT2G01023, AT2G01080, AT2G01130, AT2G01260, AT2G01330, AT2G01422, AT2G01440, AT2G01480, AT2G01560, AT2G01600, AT2G01610,
AT2G01810, AT2G01818, AT2G01840, AT2G01870, AT2G01900, AT2G01973, AT2G02330, AT2G02370, AT2G02520, AT2G02640, AT2G02680, AT2G02830, AT2G02835, AT2G02840, AT2G02960, AT2G03110, AT2G03130, AT2G03240, AT2G03330, AT2G03470, AT2G03550, AT2G03570, AT2G03640, AT2G03700, AT2G03740,
AT2G03750, AT2G03790, AT2G03860, AT2G03920, AT2G03930, AT2G03958, AT2G03980, AT2G04043, AT2G04060, AT2G04080, AT2G04090, AT2G04115, AT2G04170, AT2G04235, AT2G04280, AT2G04675, AT2G04770, AT2G05020, AT2G05133, AT2G05220, AT2G05250, AT2G05430, AT2G05450, AT2G05490, AT2G05510,
AT2G05518, AT2G05590, AT2G05642, AT2G05700, AT2G05752, AT2G05812, AT2G05845, AT2G05920, AT2G05970, AT2G06125, AT2G06166, AT2G06240, AT2G06303, AT2G06500, AT2G06541, AT2G06562, AT2G06822, AT2G06830, AT2G06910, AT2G06912, AT2G06920, AT2G06973, AT2G07240, AT2G07320, AT2G07420,
AT2G07470, AT2G07510, AT2G07530, AT2G07590, AT2G07620, AT2G07630, AT2G07687, AT2G07700, AT2G07744, AT2G07880, AT2G08986, AT2G09953, AT2G10000, AT2G10020, AT2G10232, AT2G10450, AT2G10490, AT2G10500, AT2G10510, AT2G10537, AT2G10590, AT2G10602, AT2G10760, AT2G10802, AT2G10870,
AT2G10921, AT2G10990, AT2G11005, AT2G11015, AT2G11150, AT2G11180, AT2G11240, AT2G11380, AT2G11405, AT2G11450, AT2G11462, AT2G11480, AT2G11485, AT2G11530, AT2G11600, AT2G11640, AT2G11830, AT2G11851, AT2G11940, AT2G11980, AT2G12000, AT2G12325, AT2G12340, AT2G12390, AT2G12400,
AT2G12680, AT2G12905, AT2G13150, AT2G13363, AT2G13590, AT2G13710, AT2G13850, AT2G13910, AT2G14190, AT2G14288, AT2G14630, AT2G14692, AT2G14760, AT2G14843, AT2G14870, AT2G14900, AT2G14980, AT2G15010, AT2G15025, AT2G15060, AT2G15170, AT2G15260, AT2G15410, AT2G15510, AT2G15540,
AT2G15580, AT2G15600, AT2G15610, AT2G15830, AT2G15850, AT2G16015, AT2G16290, AT2G16340, AT2G16385, AT2G16405, AT2G16450, AT2G16630, AT2G16690, AT2G16710, AT2G16810, AT2G16860, AT2G16895, AT2G16980, AT2G16990, AT2G17150, AT2G17190, AT2G17280, AT2G17295, AT2G17300, AT2G17442,
AT2G17490, AT2G17500, AT2G17540, AT2G17590, AT2G17680, AT2G17705, AT2G17760, AT2G17880, AT2G17940, AT2G18162, AT2G18180, AT2G18540, AT2G18560, AT2G18690, AT2G18750, AT2G18810, AT2G18890, AT2G19050, AT2G19160, AT2G19180, AT2G19200, AT2G19260, AT2G19410, AT2G19582, AT2G19610,
AT2G19650, AT2G19796, AT2G19806, AT2G19880, AT2G20050, AT2G20080, AT2G20110, AT2G20170, AT2G20280, AT2G20420, AT2G20463, AT2G20597, AT2G20618, AT2G20635, AT2G21020, AT2G21220, AT2G21300, AT2G21420, AT2G21430, AT2G21465, AT2G21520, AT2G21550, AT2G21570, AT2G21640, AT2G21840,
AT2G21860, AT2G21895, AT2G22060, AT2G22070, AT2G22122, AT2G22160, AT2G22180, AT2G22335, AT2G22340, AT2G22520, AT2G22750, AT2G22760, AT2G22795, AT2G22802, AT2G22805, AT2G22890, AT2G22955, AT2G23060, AT2G23067, AT2G23090, AT2G23093, AT2G23100, AT2G23120, AT2G23148, AT2G23160,
AT2G23330, AT2G23450, AT2G23680, AT2G23690, AT2G23700, AT2G23755, AT2G23790, AT2G23834, AT2G23840, AT2G23870, AT2G23910, AT2G23950, AT2G23960, AT2G24240, AT2G24310, AT2G24330, AT2G24513, AT2G24625, AT2G24693, AT2G24730, AT2G24760, AT2G24880, AT2G24890, AT2G25015, AT2G25120,
AT2G25185, AT2G25190, AT2G25220, AT2G25482, AT2G25520, AT2G25605, AT2G25780, AT2G26050, AT2G26090, AT2G26110, AT2G26160, AT2G26230, AT2G26240, AT2G26680, AT2G26690, AT2G26695, AT2G26780, AT2G27060, AT2G27160, AT2G27240, AT2G27320, AT2G27360, AT2G27389, AT2G27390, AT2G27420,
AT2G27430, AT2G27660, AT2G27670, AT2G27830, AT2G27900, AT2G27935, AT2G27980, AT2G28080, AT2G28120, AT2G28150, AT2G28200, AT2G28220, AT2G28315, AT2G28360, AT2G28400, AT2G28410, AT2G28507, AT2G28510, AT2G28580, AT2G28605, AT2G28680, AT2G28690, AT2G28720, AT2G28780, AT2G28920,
AT2G28970, AT2G29020, AT2G29030, AT2G29220, AT2G29250, AT2G29452, AT2G29660, AT2G29970, AT2G29995, AT2G30020, AT2G30060, AT2G30090, AT2G30120, AT2G30300, AT2G30540, AT2G30660, AT2G30700, AT2G30730, AT2G30780, AT2G30810, AT2G30940, AT2G31005, AT2G31010, AT2G31110, AT2G31240,
AT2G31390, AT2G31432, AT2G31540, AT2G31560, AT2G31600, AT2G31710, AT2G31740, AT2G31790, AT2G31800, AT2G31820, AT2G31990, AT2G32050, AT2G32240, AT2G32280, AT2G32380, AT2G32415, AT2G32430, AT2G32487, AT2G32580, AT2G32750, AT2G32760, AT2G32795, AT2G32870, AT2G32880, AT2G32910,
AT2G32970, AT2G33160, AT2G33180, AT2G33200, AT2G33260, AT2G33360, AT2G33490, AT2G33710, AT2G33796, AT2G33960, AT2G34060, AT2G34200, AT2G34210, AT2G34315, AT2G34355, AT2G34360, AT2G34480, AT2G34540, AT2G34585, AT2G34610, AT2G34670, AT2G34820, AT2G35075, AT2G35130, AT2G35170,
AT2G35208, AT2G35260, AT2G35382, AT2G35387, AT2G35470, AT2G35760, AT2G35765, AT2G35850, AT2G35859, AT2G35880, AT2G36030, AT2G36040, AT2G36090, AT2G36220, AT2G36255, AT2G36360, AT2G36410, AT2G36440, AT2G36600, AT2G36680, AT2G36730, AT2G36792, AT2G36810, AT2G36854, AT2G36860,
AT2G36885, AT2G36895, AT2G36940, AT2G36950, AT2G36980, AT2G37020, AT2G37050, AT2G37130, AT2G37140, AT2G37400, AT2G37435, AT2G37440, AT2G37470, AT2G37540, AT2G37580, AT2G37730, AT2G37800, AT2G37810, AT2G37830, AT2G37950, AT2G38000, AT2G38090, AT2G38160, AT2G38250, AT2G38255,
AT2G38370, AT2G38500, AT2G38520, AT2G38544, AT2G38600, AT2G38800, AT2G38920, AT2G38995, AT2G39040, AT2G39100, AT2G39210, AT2G39300, AT2G39390, AT2G39430, AT2G39520, AT2G39710, AT2G39782, AT2G39790, AT2G39850, AT2G39975, AT2G40004, AT2G40120, AT2G40130, AT2G40200, AT2G40260,
AT2G40316, AT2G40360, AT2G40390, AT2G40480, AT2G40530, AT2G40560, AT2G40570, AT2G40630, AT2G40700, AT2G40720, AT2G40802, AT2G40820, AT2G40980, AT2G41160, AT2G41312, AT2G41380, AT2G41415, AT2G41480, AT2G41670, AT2G41820, AT2G41890, AT2G42030, AT2G42040, AT2G42060, AT2G42110,
AT2G42300, AT2G42640, AT2G42760, AT2G42885, AT2G42970, AT2G43120, AT2G43150, AT2G43260, AT2G43261, AT2G43320, AT2G43340, AT2G43620, AT2G43670, AT2G43740, AT2G43800, AT2G44070, AT2G44120, AT2G44230, AT2G44330, AT2G44380, AT2G44383, AT2G44390, AT2G44420, AT2G44500, AT2G44710,
AT2G44798, AT2G44830, AT2G44940, AT2G45161, AT2G45434, AT2G45530, AT2G45720, AT2G45920, AT2G46050, AT2G46360, AT2G46375, AT2G46420, AT2G46490, AT2G46600, AT2G46630, AT2G46640, AT2G46662, AT2G46690, AT2G46735, AT2G47010, AT2G47150, AT2G47330, AT2G47360, AT2G47380, AT2G47440,
AT2G47540, AT2G47550, AT2G47560, AT2G47670, AT2G47790, AT2G48030, AT3G01190, AT3G01202, AT3G01250, AT3G01260, AT3G01322, AT3G01345, AT3G01410, AT3G01472, AT3G01513, AT3G01560, AT3G01620, AT3G01730, AT3G01890, AT3G02160, AT3G02220, AT3G02280, AT3G02468, AT3G02790, AT3G02910,
AT3G02960, AT3G03000, AT3G03270, AT3G03272, AT3G03330, AT3G03550, AT3G03610, AT3G03670, AT3G03730, AT3G03776, AT3G03852, AT3G03855, AT3G03880, AT3G03970, AT3G04050, AT3G04130, AT3G04140, AT3G04300, AT3G04350, AT3G04490, AT3G04500, AT3G04721, AT3G04732, AT3G04903, AT3G04920

Transcription factor: HB21 (AT2G18550)
